# FAT1

Organism: Homo sapiens
Source: Enrichr library BioPlex 2017
Set type: proteins that physically interact with the named protein or belong to its complex
Resource: http://bioplex.hms.harvard.edu/

Genes (12):
- BRINP3 (BMP/retinoic acid inducible neural specific 3)
- GML (glycosylphosphatidylinositol anchored molecule like)
- NXPH2 (neurexophilin 2)
- RRM2 (ribonucleotide reductase regulatory subunit M2)
- SLAMF1 (signaling lymphocytic activation molecule family member 1)
- PSG8 (pregnancy specific beta-1-glycoprotein 8)
- IFNE (interferon epsilon)
- XAGE1A (X antigen family member 1A)
- PDGFB (platelet derived growth factor subunit B)
- ST8SIA4 (ST8 alpha-N-acetyl-neuraminide alpha-2,8-sialyltransferase 4)
- SIRT6 (sirtuin 6)
- DKKL1 (dickkopf like acrosomal protein 1)
